Gene list: TG(22:1(13Z)/24:1(15Z)/24:1(15Z))
Species: Homo sapiens
Database: Harmonizome dataset HMDB Metabolites of Enzymes
Link: http://www.hmdb.ca/metabolites/HMDB51647
Set type: metabolite
Association: protein-metabolite associations by manual literature curation
Measurement: association by literature curation

Genes (34):
- LIPC (lipase C, hepatic type)
- APOA5 (apolipoprotein A5)
- CD36 (CD36 molecule (CD36 blood group))
- APOA4 (apolipoprotein A4)
- MOGAT1 (monoacylglycerol O-acyltransferase 1)
- APOC3 (apolipoprotein C3)
- PLB1 (phospholipase B1)
- DGAT1 (diacylglycerol O-acyltransferase 1)
- LIPF (lipase F, gastric type)
- CEL (carboxyl ester lipase)
- P4HB (prolyl 4-hydroxylase subunit beta)
- APOE (apolipoprotein E)
- PNLIP (pancreatic lipase)
- PNPLA4 (patatin like domain 4, phospholipase and triacylglycerol lipase)
- MGLL (monoglyceride lipase)
- MOGAT2 (monoacylglycerol O-acyltransferase 2)
- LIPA (lipase A, lysosomal acid type)
- MTTP (microsomal triglyceride transfer protein)
- CPT2 (carnitine palmitoyltransferase 2)
- APOB (apolipoprotein B)
- CPT1A (carnitine palmitoyltransferase 1A)
- PNPLA3 (patatin like domain 3, 1-acylglycerol-3-phosphate O-acyltransferase)
- SLC27A1 (solute carrier family 27 member 1)
- APOA1 (apolipoprotein A1)
- PNLIPRP1 (pancreatic lipase related protein 1)
- LIPG (lipase G, endothelial type)
- CETP (cholesteryl ester transfer protein)
- CPT1B (carnitine palmitoyltransferase 1B)
- MOGAT3 (monoacylglycerol O-acyltransferase 3)
- CES1 (carboxylesterase 1)
- PNLIPRP2 (pancreatic lipase related protein 2 (gene/pseudogene))
- LIPE (lipase E, hormone sensitive type)
- DGAT2 (diacylglycerol O-acyltransferase 2)
- LPL (lipoprotein lipase)
